PET100 (Saccharomyces cerevisiae): relations recorded in curated interaction databases

PET100 interacts with COX4 (BioGRID) [PMID 23864706]; MIC10 (BioGRID) [PMID 22114354]; NAB2 (BioGRID) [PMID 19840948].